# JUND (JunD proto-oncogene, AP-1 transcription factor subunit)

Organism: Homo sapiens
Source: ChEA3, Enrichr query co-occurrence library
Content: the 300 genes that most often appear with the factor in gene lists submitted for enrichment analysis

Co-occurring genes (298):
JUN, EGR1, FOS, JUNB, BHLHE40, DUSP12, CEBPB, CDKN1A, ZFP36, DDIT4, ATF3, KLF6, RHOB, BTG2, NCOA3, IER2, ACTB, UBC, NFKBIA, TXNIP, ITM2C, KLF4, BTG1, MYC, FTH1,
MRPS12, HSPA8, PPP1R15A, VIM, NR4A1, GADD45B, FOSB, ATF4, HSPB1, SLC38A1, TUBA1A, HSP90AA1, LGALS1, ZFP36L1, MCL1, IER3, KLF2, SGK1, DDR2, ID3, ACTG1, SQSTM1, HSP90AB1, ID1, CEBPD,
MTCH1, CITED2, HSPA5, ID2, DUSP6, EEF2, B2M, ZFP36L2, LDHA, RGS2, FOSL2, GDF15, PRNP, GAPDH, ALDOA, EIF1, S100A6, MT2A, MAFF, AHNAK, SOCS3, S100A10, ANXA2, CSTB, EEF1A1,
LMNA, HOOK2, TAGLN2, DUSP5, CTDSP2, PFN1, NDRG1, TSC22D3, SOX4, ANXA1, TUBA1B, IRS2, VEGFA, PHLDA1, PNRC1, MRPS7, IFITM3, GADD45A, CFL1, CCN1, CCND1, TRAF3, MARCKSL1, SLC38A2, CST3,
YWHAZ, TSC22D1, IRF1, TUBB2A, TPT1, LDLR, INSIG1, CKB, CCN2, SDC4, IER5, MKNK2, PABPC1, PXDN, RPLP0, XBP1P1, GSN, H1-2, TRIB1, APOE, FASN, LGALS3, DNAJB1, THBS1, HSP90B1,
RPS2, GLUL, ERRFI1, CD81, LONP1, GRN, GPX4, SPARC, RPLP2, RPL3, GNAS, RPS11, CD44, HMOX1, MYH9, DNAJA1, CSRNP1, SLC7A5, PKM, EZR, CIRBP, ENO1, RPL8, GATD3, PCBP1,
CTSD, EIF4A2, RPS19, STAT3, H3-3B, RACK1, HSPA1A, CTSB, TMSB10, SLC25A21, DNPEP, BASP1, RPS14, HMGCS1, DDX5, KLF9, COLEC11, TPI1, DPYSL2, H1-0, PIM3, RPL13A, HSPH1, TOB1, EPRS1,
RPL19, PTMA, ETS2, CALR, CD74, MARCKS, RPS15, TNFRSF12A, DDOST, CALM1, BCL6, TNFAIP3, ITM2B, NR4A2, CD9, HERPUD1, MAT2A, P4HB, RPS3, RPS5, CCND2, MIDN, TUBB4B, GNPDA1, IFITM2,
NPC2, GNAI2, DDIT3, RPL18, IRF2BP2, GPX1, APP, FSCN1, CLU, HSPD1, BRD2, RTN4, YBX1, NFIL3, SLC3A2, MYADM, MRPL13, BCL3, MLF2, KLF10, PRDX1, HIF1A, RPS9, ATP1B1, RPS24,
LY6E, S100A4, RPL37A, RPL12, TIMP2, MYL12A, PGAP3, RPS10, RPL10A, FN1, PLK2, RPS28, CEBPA, NOP53, PKN1, CNRIP1, YBX3, S100A9, RPS29, ANXA5, SLC22A5, NFKBIZ, OAZ1, MALAT1, RPS21,
TFRC, FTL, BSG, DYNLL1, FOXO3, TUBA1C, TIMP1, RPL11, EMP1, ADM, ZYX, GSTP1, IGFBP4, SLC2A1, SH3BGRL3, PGK1, CXCR4, RPS27A, STAT1, ARHGDIA, TSPO, SERTAD1, RPL35, LITAF, MCM2,
HOOK1, RPS20, JUP, TGFBI, SERPINE1, EIF4A1, RPL38, YWHAQ, COL1A1, S100A11, RPS26, DLEC1, HNRNPA2B1, LASP1, ACTN1, KDM6B, RPS15A, YWHAH, SMIM29, RHOC, EMP3, NUCLEOLIN, IFRD1
